periodontal disease
Xenopus tropicalis, Alliance of Genome Resources disease annotations

A mouth disease that is relating to or affecting the structures surrounding and supporting the teeth.

Identifier: DOID:3388
Synonyms: disease of supporting structures of teeth; parodontoses; parodontosis; periodontal diseases; periodontium disorder; pyorrhea alveolaris
Parent terms: is a mouth disease
Child terms with annotated genes: Kindler syndrome (3); peri-implant disease (6); gingival disease (9); Papillon-Lefevre disease (1); periodontitis (77); Periapical Diseases (6)
Evidence codes: IEA electronic annotation

Associated genes (11):
- brinp3 (bone morphogenetic protein/retinoic acid inducible neural-specific 3): marker via orthology, IEA based on BRINP3 (Hsa)
- ccr2 (chemokine (C-C motif) receptor 2): marker via orthology, IEA based on CCR2 (Hsa)
- cd40lg (CD40 ligand (TNF superfamily, member 5, hyper-IgM syndrome)): marker via orthology, IEA based on Cd40lg (Rno)
- cd80 (CD80 molecule): implicated via orthology, IEA based on Cd80 (Rno)
- il16 (interleukin 16): marker via orthology, IEA based on Il16 (Rno)
- il20 (interleukin 20): marker via orthology, IEA based on Il19 (Rno), Il24 (Rno)
- il6 (interleukin 6): implicated via orthology, IEA based on IL6 (Hsa)
- pdgfb (platelet derived growth factor subunit B): marker via orthology, IEA based on Pdgfb (Rno)
- tnfrsf11b (tumor necrosis factor receptor superfamily member 11b): marker via orthology, IEA based on Tnfrsf11b (Rno)
- vegfa (vascular endothelial growth factor A): marker via orthology, IEA based on Vegfa (Rno)
- vegfb (vascular endothelial growth factor B): marker via orthology, IEA based on Vegfa (Rno)

Further genes annotated to more specific terms (81):
adrb1, apcs.2, apcs.3, app, bpi, bpi5, bpil, c1r, c1rl, c1s, cd14, cd274, ciita, cldn1, col1a1, crp.1, crp.2, ctsc, cxcl12, cxcl8a.2, cxcl8b.2, cxcr2, cxcr4, cyp1a1, dab2ip,
dsc3, dsg1, esr1, fermt1, fermt2, fermt3, fmod, gnrh1, gstm1, gstt1, hmgb1, il10, il1b, il1r2, itgb2, kcnk1, LOC100485927, LOC100488106, LOC100489735, LOC100490663, LOC100491214, LOC100491547, LOC105946938, ltc4s, ltc4s.2,
met, mme, mmp1, mmp13l, mmp2, mmp9.2, nampt, nes, ntrk1, pdcd1, postn, ppara, ppia, ppp1cb, prtn3, rac2, rest, ripk3l, ripk3l.2, shoc2, sod3, sos1, tbc1d2b, tbx21, tlr2,
tlr3, tlr9, tnf, vcam1, vdr, vip
